Organism: Rattus norvegicus
Source: Gene Ontology annotations
Aspect: biological process
Further genes annotated only to more specific terms: 549
Evidence codes: IEA electronic annotation; ISO sequence orthology

Genes annotated directly (1):
- Ldb2 (LIM domain binding 2): acts upstream of or within, ISO

Genes annotated directly: involved in, IEA (4):
- Evl (Enah/Vasp-like)
- Pik3r1 (phosphoinositide-3-kinase regulatory subunit 1)
- Plek (pleckstrin)
- Prkca (protein kinase C, alpha)

GO term: positive regulation of cellular component biogenesis
Any process that activates or increases the frequency, rate or extent of cellular component biogenesis, a process that results in the biosynthesis of constituent macromolecules, assembly, and arrangement of constituent parts of a cellular component.
Identifier: GO:0044089
Parent terms: is a regulation of cellular component biogenesis; is a positive regulation of cellular process
Regulates: positively regulates cellular component biogenesis
Child terms with annotated genes: positive regulation of protein-containing complex assembly (222); positive regulation of heterochromatin formation (2); positive regulation of actin filament bundle assembly (70); positive regulation of ribosome biogenesis (1); positive regulation of inclusion body assembly (7); positive regulation of plasma membrane bounded cell projection assembly (142); positive regulation of hyaluranon cable assembly (3); positive regulation of extracellular matrix assembly (12); positive regulation of cell junction assembly (110); positive regulation of organelle assembly (96); positive regulation of exosomal secretion (16); positive regulation of t-circle formation (3); positive regulation of dense core granule biogenesis (2)
